Set: Node-Positive Breast Cancer
Species: Homo sapiens
Database: Harmonizome dataset DisGeNET Gene-Disease Associations
Link: https://www.disgenet.org/browser/0/1/0/C3160887
Set type: disease
Association: gene-disease associations curated from genetic association studies
Measurement: genetic association by data aggregation from genome-wide association and other genetic association studies

Genes (39):
- SLC20A1 (solute carrier family 20 member 1)
- ERBB2 (erb-b2 receptor tyrosine kinase 2)
- RARA (retinoic acid receptor alpha)
- PIK3CA (phosphatidylinositol-4,5-bisphosphate 3-kinase catalytic subunit alpha)
- FAS (Fas cell surface death receptor)
- MYBL2 (MYB proto-oncogene like 2)
- ZNF469 (zinc finger protein 469)
- MCM10 (minichromosome maintenance 10 replication initiation factor)
- IL6 (interleukin 6)
- SMUG1 (single-strand-selective monofunctional uracil-DNA glycosylase 1)
- FGFR4 (fibroblast growth factor receptor 4)
- EPCAM (epithelial cell adhesion molecule)
- VEGFC (vascular endothelial growth factor C)
- NET1 (neuroepithelial cell transforming 1)
- IL10 (interleukin 10)
- UBE2C (ubiquitin conjugating enzyme E2 C)
- C10orf90 (chromosome 10 open reading frame 90)
- TAGLN2 (transgelin 2)
- SERPINE1 (serpin family E member 1)
- KRT20 (keratin 20)
- GSTT1 (glutathione S-transferase theta 1)
- GABARAPL1 (GABA type A receptor associated protein like 1)
- CDK1 (cyclin dependent kinase 1)
- TP53 (tumor protein p53)
- POU1F1 (POU class 1 homeobox 1)
- ESR1 (estrogen receptor 1)
- TTK (TTK protein kinase)
- MAGEC3 (MAGE family member C3)
- MMP11 (matrix metallopeptidase 11)
- NAT1 (N-acetyltransferase 1)
- SIRT3 (sirtuin 3)
- ATM (ATM serine/threonine kinase)
- BCL2 (BCL2 apoptosis regulator)
- PGR (progesterone receptor)
- KRT19 (keratin 19)
- GSTM1 (glutathione S-transferase mu 1)
- HTRA1 (HtrA serine peptidase 1)
- BCS1L (BCS1 ubiquinol-cytochrome c reductase complex chaperone)
- SIRT7 (sirtuin 7)
